TBX5 (T-box transcription factor 5)
Homo sapiens, ChEA3 tissue library, endocrine glands

Content: genes co-expressed with the factor in samples of this tissue

Co-expressed genes (300):
TIMM17BP1, BRAFP1, TPI1P3, RP11-709P2.1, TPT1P7, AC243756.1, RP5-1118D24.2, CALM2P1, CTD-2046J7.1, RP11-497K15.1, ATP5F1AP1, CTD-2290C23.2, AC093698.1, HMGN2P25, RPL3P9, PSAT1P1, RP11-62E14.2, RP11-229M1.2, RP11-112N19.2, RP11-941H19.1, RPL22P11, NPM1P30, RPL5P7, RPS23P1, RPL35AP31,
RPL6P30, WASH4P, AC012065.5, CTD-2301A4.3, RP11-543B16.2, RP11-555K12.1, RP11-69L16.3, RP11-690D19.1, CTD-2036J7.1, MTND1P22, RPL7P60, RPL21P111, SHC1P2, HOXD10, RPL7AP71, KRTAP5-4, RP5-994D16.12, CTD-2248H3.1, SEC14L1P1, AC104308.2, HSPA8P15, RP13-580B18.1, HSPE1P2, NPM1P5, RP11-483K5.2,
RP11-316K19.3, TBX6, EIF4A1P6, KNOP1P4, MYL6P1, PTPN20CP, ADGRG7, RPS15AP12, ZNF285, OR52R1, PRELID3BP11, RPL29P11, RPL30P13, BIRC8, AC098592.6, CYB5AP4, HMGB3P19, ELOCP32, LA16C-349E11.1, BORCS8P1, COX6CP7, RP11-701B6.1, CTA-268H5.9, OR10R1P, PIGPP3,
CTD-2530H12.5, RP11-925D8.1, DDX50, RPL35AP19, RP11-19J5.1, RPS24P1, RP11-174E22.2, RPS3AP52, GNGT1, NPM1P28, RARRES2P11, PRDX2P2, MRPS21P6, FNTAP1, AC097523.1, NDUFB1P2, RP1-253B10.1, RP11-710E1.1, RP11-276H19.4, HUS1B, RP1-13D10.5, NDUFB4P3, RP11-355K23B.1, CTB-180A7.8, HMGN2P24,
RP11-155G14.1, RP11-750I4.2, RPS5P3, RP11-255I10.1, TFF1, DUX4L16, RPL31P41, AC079305.5, ARHGAP42P1, AC005229.7, RPS26P56, SUMO2P10, HMGN1P4, AC097713.5, RP13-225O21.5, PRELID3BP6, HNRNPA1P18, UBL5P2, RP11-52B19.1, CTB-152G17.4, TATDN2P1, AC017078.1, MTND5P17, CTD-2555K7.1, RPS3AP35,
RPL19P18, C9, RP11-322E11.1, GTF2F2P1, RP11-318G8.2, RP11-402P6.3, RP11-402P6.4, TPT1P12, RPL7P12, FAUP2, RP11-6B6.3, RP11-791G16.4, RPS4XP15, RP11-22B10.3, NDUFA3P6, RP11-248E9.7, CTD-2538A21.1, CCDC42, BEST2, RPL29P24, HNRNPA1P52, RPS24P18, APELA, RPS7P8, RP11-93H12.3,
RP11-114F3.2, RP11-555H23.1, RP11-439A17.5, MORF4L1P5, KRT18P58, RP11-708H21.1, PPIAP30, RPS18P1, RP11-30M20.1, MYL6P4, RP13-235E23.1, RP11-29O6.2, ATP1B3P1, POLD2P1, XXBAC-BCX105D18.9, LRRC4C, AP000721.4, RP11-548N1.1, CTBP2P4, EEF1A1P21, RP3-347M6.2, RPL17P41, WDR82P1, RP11-10D7.5, RP11-129B9.1,
CNBD2, RPL35P8, AC024082.3, RNPS1P1, CTA-714B7.4, RP11-26H16.1, RP11-65E22.2, RP11-172C16.4, EIF5P2, PHB1P11, RPL35P9, SHISAL2B, RP11-471L13.3, CHCHD3P3, RP11-151H2.3, RP11-796G6.1, NUTF2P3, CTD-2562G15.2, CBX3P4, RP5-837J1.1, RP11-446E24.4, RP11-540B6.2, RP3-334F4.2, SLC45A2, APOO,
RPL19P13, TPT1P2, COX6A1P3, DNAJC5G, KRT18P29, UCKL1, CTB-85P21.1, RP3-405J10.2, DUX4L19, CXorf58, GAPDHP28, AC125238.2, RP11-382N13.1, RPS4XP10, AC013410.1, AC108039.1, PIN4P1, RP11-32P22.1, NPM1P32, DDX3P3, RPL5P12, RP11-271C24.3, RPL23AP77, AC079776.4, RP11-462L8.2,
RPL21P9, HSD3BP4, RP11-335F8.2, RP11-496H15.2, RP11-641C17.4, AC013399.3, RP11-334E6.2, RPL23AP28, RP11-274M17.1, RP11-28P17.3, RP11-118F2.2, GABRA4, CTD-2186M15.1, RP11-591L14.1, RPL23AP24, RP11-490K7.4, CTD-2213F21.1, AC007563.4, RPL21P106, RP11-307P22.1, RPL7L1P1, COQ3, UQCRC2P1, RPS17P2, PPIAP28,
MTND5P23, RPS3AP53, RPS4XP20, LAMB4, RP11-195F19.29, RPL6P25, GSTO3P, AXDND1, PTS, ZDHHC22, ZGLP1, RP11-149F8.3, HNRNPA1P67, VPREB3, MFSD1P1, CTD-3107M8.2, LA16C-306E5.1, RP11-603B24.1, ATP5F1AP7, GPR171, AC094019.4, AC090602.2, RP11-1113L8.6, AC006539.2, RPSAP29,
NPM1P35, TADA1, LINC03042, SRSF9P1, UBE2NL, DDX50P2, RP11-242D8.3, ACTG1P19, RP11-467L19.8, RP3-399J4.2, HSPD1P8, ELL3, EIF4A1P9, OXSM, HNRNPA3P10, RPL29P22, CTB-70D19.1, CACNG2, RP5-1057J7.1, HMGN2P11, RPL7P41, RPL29P2, RPSAP53, HTR3A, RP11-72B4.2
